Disease: autosomal recessive axonal Charcot-Marie-Tooth disease with vocal cord paresis
Species: Rattus norvegicus
Database: Rat Genome Database disease ontology annotations
Description: A Charcot-Marie-Tooth disease type 4 that is characterized by the absence of sensory loss with an onset age of 15 to 25 years and that has material basis in heterozygous mutation in the gene encoding heat-shock 22-kD protein-8 (HSPB8) on chromosome 12q24.
Identifier: DOID:0051028
Synonyms: Charcot-Marie-Tooth Disease Type 4A, Axonal Form; Charcot-Marie-Tooth neuropathy, axonal, with vocal cord paresis, autosomal recessive; Charcot-Marie-Tooth with vocal cord paresis; CMT2 WITH VOCAL CORD PARESIS, AUTOSOMAL RECESSIVE; NEUROPATHY, AXONAL, WITH VOCAL CORD PARESIS, AUTOSOMAL RECESSIVE
Parent terms: is a Charcot-Marie-Tooth disease type 4; is a autosomal recessive disease; is a Vocal Cord Paralysis
Evidence codes: ISO sequence orthology

Genes annotated directly (3):
- Gdap1 (ganglioside-induced differentiation-associated-protein 1): ISO from OMIM; ISO from ClinVar PMID:11743579
- Col5a1 (collagen type V alpha 1 chain): ISO from ClinVar PMID:25326637
- Lrsam1 (leucine rich repeat and sterile alpha motif containing 1): ISO from CTD PMID:22781092
